# loratadine

Organism: Homo sapiens
Source: DSigDB
Evidence: PubChem bioassay activity

Targets (17):
- AR (androgen receptor): Potency 17.3739 uM; AR Potency (uM) 27.644 uM; Potency 61.1306 uM
- CACNA1H (calcium voltage-gated channel subunit alpha1 H)
- CYP2C19 (cytochrome P450 family 2 subfamily C member 19): Potency 0.3981 uM
- CYP2C9 (cytochrome P450 family 2 subfamily C member 9): Potency 15.8489 uM
- CYP2D6 (cytochrome P450 family 2 subfamily D member 6 (gene/pseudogene)): Potency 31.6228 uM
- DRD3 (dopamine receptor D3)
- ESR1 (estrogen receptor 1): Ratio Potency (uM) 22.5767 uM; Potency 26.8325 uM; Potency 61.1306 uM; ER Potency (uM) 61.1306 uM
- GMNN (geminin DNA replication inhibitor): Potency 23.1093 uM
- HIF1A (hypoxia inducible factor 1 subunit alpha): Potency 15.8489 uM
- MAPK1 (mitogen-activated protein kinase 1): Potency 19.9526 uM
- NFE2L2 (NFE2 like bZIP transcription factor 2): Ratio Potency (uM) 6.18824 uM; Ratio Potency (uM) 6.60073 uM
- NPSR1 (neuropeptide S receptor 1): Potency 7.9433 uM; Potency 12.5893 uM
- PHOSPHO1 (phosphoethanolamine/phosphocholine phosphatase 1)
- PPARD (peroxisome proliferator activated receptor delta): Ratio Potency (uM) 59.3239 uM
- PPARG (peroxisome proliferator activated receptor gamma): Potency 13.3322 uM
- TDP1 (tyrosyl-DNA phosphodiesterase 1): Potency 2.6609 uM; Potency 11.8856 uM; Potency 12.9953 uM; Potency 14.9631 uM
- TSHR (thyroid stimulating hormone receptor): Potency 39.8107 uM
